# saccule epithelium

Organism: Mus musculus
Source: Alliance of Genome Resources curated wild-type expression
Aspect: anatomical structure

Genes expressed here (55):
- Sulf1 (sulfatase 1): (TS27, RNA in situ) PMID:25370455
- Shh (sonic hedgehog signaling molecule): (TS22, immunohistochemistry) PMID:12167401
- Tectb (tectorin beta): (TS27, RNA in situ) PMID:10023815
- Htra1 (HtrA serine peptidase 1): (TS20, immunohistochemistry) PMID:15557215
- Cyp26b1 (cytochrome P450, family 26, subfamily b, polypeptide 1): (TS26, RNA in situ) PMID:16615129; (TS22, RNA in situ) PMID:16615129
- Mir140 (microRNA 140): (TS27, RNA in situ) PMID:20467336
- Myo7a (myosin VIIA): (TS28, immunohistochemistry) PMID:23122586; (TS28, immunohistochemistry) PMID:30410537; 7 more
- Otog (otogelin): (TS23, immunohistochemistry) PMID:11506947; (TS21, immunohistochemistry) PMID:11506947; 1 more
- Slc17a8 (solute carrier family 17 (sodium-dependent inorganic phosphate cotransporter), member 8): (TS26, RNA in situ) PMID:29706463; (TS26, immunohistochemistry) PMID:29706463
- Eya1 (EYA transcriptional coactivator and phosphatase 1): (TS24, knock-in reporter) PMID:18678597
- Fut4 (fucosyltransferase 4): (TS26, immunohistochemistry) PMID:8593669; (TS22, immunohistochemistry) PMID:8593669; 2 more
- Mirc35hg (microRNA cluster 35, host gene): (TS28, knock-in reporter) PMID:23341629
- Pten (phosphatase and tensin homolog): (TS23, immunohistochemistry) PMID:20727948
- Tecta (tectorin alpha): (TS21, RNA in situ) PMID:10023815
- Grp (gastrin releasing peptide): (TS26, RNA in situ) PMID:25904789
- Tjp2 (tight junction protein 2): (TS24, immunohistochemistry) PMID:20602916
- Sema4g (sema domain, immunoglobulin domain (Ig), transmembrane domain (TM) and short cytoplasmic domain, (semaphorin) 4G): (TS22, RNA in situ) PMID:10495281
- Otol1 (otolin 1): (TS28, immunohistochemistry) PMID:27792272; (TS28, RT-PCR) PMID:27792272; 3 more
- Mir224 (microRNA 224): (TS27, RNA in situ) PMID:24470395
- Mycn (Mycn proto-oncogene, bHLH transcription factor): (TS20, RNA in situ) PMID:21448975
- Lhx3 (LIM homeobox protein 3): (TS21, immunohistochemistry) PMID:17604700; (TS25, immunohistochemistry) PMID:17604700; 5 more
- S100a1 (S100 calcium binding protein A1): (TS26, immunohistochemistry) PMID:16410827
- Slc26a4 (solute carrier family 26, member 4): (TS24, immunohistochemistry) PMID:31695761; (TS27, immunohistochemistry) PMID:31695761
- Oc90 (otoconin 90): (TS27, RT-PCR) PMID:27792272; (TS24, RNA in situ) PMID:12651873; 3 more
- Mir6715 (microRNA 6715): (TS27, RNA in situ) PMID:24942165
- Otx2 (orthodenticle homeobox 2): (TS20, RNA in situ) PMID:8101484
- Otx1 (orthodenticle homeobox 1): (TS20, RNA in situ) PMID:8101484
- Jag1 (jagged 1): (TS23, RNA in situ) PMID:10473135; (TS20, RNA in situ) PMID:10473135
- Otop1 (otopetrin 1): (TS28, RT-PCR) PMID:27792272; (TS27, RT-PCR) PMID:27792272; 2 more
- Msrb3 (methionine sulfoxide reductase B3): (TS21, immunohistochemistry) PMID:24191262; (TS28, immunohistochemistry) PMID:24191262
- Sox2 (SRY (sex determining region Y)-box 2): (TS20, immunohistochemistry) PMID:17604700; (TS23, immunohistochemistry) PMID:17604700; 8 more
- Lrig2 (leucine-rich repeats and immunoglobulin-like domains 2): (TS28, knock-in reporter) PMID:24086156; (TS24, knock-in reporter) PMID:24086156
- Mir182 (microRNA 182): (TS27, RNA in situ) PMID:20467336
- Dll1 (delta like canonical Notch ligand 1): (TS24, knock-in reporter) PMID:10473135; (TS22, knock-in reporter) PMID:10473135
- Aldh1a3 (aldehyde dehydrogenase family 1, subfamily A3): (TS22, RNA in situ) PMID:16615129
- Zbtb11 (zinc finger and BTB domain containing 11): (TS21, RNA in situ) PMID:15031101
- Tjp1 (tight junction protein 1): (TS24, immunohistochemistry) PMID:20602916
- Lrig1 (leucine-rich repeats and immunoglobulin-like domains 1): (TS26, immunohistochemistry) PMID:24086156
- Itga8 (integrin alpha 8): (TS27, immunohistochemistry) PMID:10742111; (TS24, immunohistochemistry) PMID:10742111
- Gfi1 (growth factor independent 1 transcription repressor): (TS22, immunohistochemistry) PMID:26826497; (TS21, knock-in reporter) PMID:31077553; 6 more
- Mir183 (microRNA 183): (TS28, RNA in situ) PMID:21360794
- Sptan1 (spectrin alpha, non-erythrocytic 1): (TS26, immunohistochemistry) PMID:23996638
- Nox3 (NADPH oxidase 3): (TS27, RT-PCR) PMID:27792272; (TS28, RT-PCR) PMID:27792272; 2 more
- Kctd12 (potassium channel tetramerisation domain containing 12): (TS28, immunohistochemistry) PMID:15357420
- Sox10 (SRY (sex determining region Y)-box 10): (TS24, RNA in situ) PMID:11113541
- Prox1 (prospero homeobox 1): (TS26, immunohistochemistry) PMID:30410537
- Usp8 (ubiquitin specific peptidase 8): (TS22, immunohistochemistry) PMID:20633544
- Myo15a (myosin XVA): (TS26, RNA in situ) PMID:10552926
- Ush1g (USH1 protein network component sans): (TS27, RNA in situ) PMID:12588793
- Sparcl1 (SPARC-like 1): (TS28, RT-PCR) PMID:27792272; (TS27, RT-PCR) PMID:27792272; 1 more
- Atoh1 (atonal bHLH transcription factor 1): (TS20, immunohistochemistry) PMID:17604700; (TS27, immunohistochemistry) PMID:17604700; 6 more
- Aqp9 (aquaporin 9): (TS28, immunohistochemistry) PMID:12031518
- Myo6 (myosin VI): (TS23, immunohistochemistry) PMID:17604700; (TS21, immunohistochemistry) PMID:17604700; 7 more
- Hmx2 (H6 homeobox 2): (TS26, knock-in reporter) PMID:11748138; (TS21, knock-in reporter) PMID:11748138
- Pax2 (paired box 2): (TS23, immunohistochemistry) PMID:30410537; (TS26, immunohistochemistry) PMID:30410537; 4 more

Identifier: EMAPA:17292
Parent terms: is a inner ear epithelium; part of saccule
